GO term: nitric-oxide synthase binding
Species: Macaca mulatta
Database: Gene Ontology annotations
Description: Binding to nitric-oxide synthase.
Identifier: GO:0050998
Synonyms: NOS binding
Parent terms: is a enzyme binding
Aspect: molecular function
Evidence codes: IEA electronic annotation

Genes annotated directly: enables, IEA (5):
ACTB, SLC6A4, SCN5A, ATP2B4, CD74
